Organism: Mus musculus
Source: MSigDB 2026.2.Mm, BioCarta pathways

Members (8):
- Ccne1 (cyclin E1)
- Cdc34 (cell division cycle 34)
- Cdk2 (cyclin dependent kinase 2)
- Cul1 (cullin 1)
- E2f1 (E2F transcription factor 1)
- Fbxw7 (F-box and WD-40 domain protein 7)
- Rb1 (RB transcriptional corepressor 1)
- Tfdp1 (transcription factor Dp 1)

Gene set: BIOCARTA_FBW7_PATHWAY
Cyclin E Destruction Pathway
